BRCC3 (Homo sapiens): relations recorded in MSigDB transcription factor motif sets

BRCC3 has its expression controlled by ELK1; GABPA; GABPB2.